Organism: Homo sapiens
Source: Probes & Drugs

Targets (13):
- AAK1 (AP2 associated kinase 1): inhibitor; biochemical pActivity 6.97
- BMP2K (BMP2 inducible kinase): inhibitor; biochemical pActivity 6.05
- CLK1 (CDC like kinase 1): inhibitor; biochemical pActivity 7.44
- CLK4 (CDC like kinase 4): inhibitor; biochemical pActivity 7.32
- DYRK1A (dual specificity tyrosine phosphorylation regulated kinase 1A): inhibitor; biochemical pActivity 5.86
- ERBB3 (erb-b2 receptor tyrosine kinase 3): inhibitor; biochemical pActivity 5.8
- MARK3 (microtubule affinity regulating kinase 3): inhibitor; biochemical pActivity 5.85
- MELK (maternal embryonic leucine zipper kinase): inhibitor; biochemical pActivity 6.84
- MYLK3 (myosin light chain kinase 3): inhibitor; biochemical pActivity 6.22
- PDPK1 (3-phosphoinositide dependent protein kinase 1): biochemical pActivity 6.0
- RET (ret proto-oncogene): inhibitor; biochemical pActivity 7.12
- RIOK2 (RIO kinase 2): inhibitor; biochemical pActivity 5.87
- STK10 (serine/threonine kinase 10): inhibitor; biochemical pActivity 6.21

Compound: GSK2206003A
